thyroid-stimulating hormone receptor activity
Rattus norvegicus, Gene Ontology annotations

Combining with thyroid-stimulating hormone to initiate a change in cell activity.

Identifier: GO:0004996
Synonyms: thyroid stimulating hormone receptor activity; thyrotropin receptor; TSH receptor activity
Parent terms: is a G protein-coupled receptor activity; is a protein-hormone receptor activity
Aspect: molecular function
Evidence codes: IBA biological aspect of ancestor; IEA electronic annotation; IMP mutant phenotype; ISO sequence orthology; ISS sequence or structural similarity

Genes annotated directly (1):
- Tshr (thyroid stimulating hormone receptor): enables, IMP PMID:1696008; IEA; ISS; IBA; 1 more
